Organism: Homo sapiens
Source: ChEA3, Enrichr query co-occurrence library
Content: the 300 genes that most often appear with the factor in gene lists submitted for enrichment analysis

Co-occurring genes (299):
COL4A1, EGR1, COL4A2, TINAGL1, DLEC1, SOX18, FLT1, KLF4, KDR, VWF, FOS, CDH5, EPAS1, KLF2, PXDN, CLDN5, PTPRB, CXCR4, IGFBP3, SOX7, CXCL12, TEK, ESAM, CAVIN2, CCN2,
CAV1, ID3, PDGFRA, ADAMTS1, TIMP3, BHLHE40, VIM, ID1, RAMP2, CD34, THBD, CCN1, LMO2, EDNRB, GNG11, SGK1, ETS1, SPARC, GATA6, FN1, ADGRL4, AQP1, HEY1, MRTFA, DUSP6,
EMCN, S1PR1, TIE1, EFEMP1, CLEC14A, DDR2, ATF3, TGM2, CD93, BMP2, FOXA2, GATA2, ADGRF5, CCND1, JUN, AKAP12, GJA1, PTP4A3, COL3A1, SERPINE2, MECOM, CXCL10, TBX3, ACTA2, CYP1B1,
MMRN2, FOXC1, NCOA3, IGFBP5, MGP, ADM, BGN, FMO4, CDKN1A, EDN1, DUSP12, ENG, PECAM1, FOXQ1, IGFBP2, SPARCL1, COL5A2, FLI1, MYCT1, IGFBP7, TMEM204, DDIT4, ACVRL1, NRP1, TAGLN,
NR4A2, TXNIP, COLEC11, GJA4, VSIG2, HOOK2, RGS5, COL1A2, COL1A1, NFKBIA, MYL9, CA4, THBS1, IGF2, CCL2, PLPP3, ACKR3, BMP4, APLNR, MSX1, RHOJ, APOE, EMP1, KIT, MEIS1,
TM4SF1, ERG, CEBPD, CXXC1, HHEX, NR2F2, GPX3, HLX, GATA3, NOTCH4, MCAM, SERPINB8, PHLDA1, FZD4, FOXC2, PXMP2, IFITM3, PLVAP, SNAI2, ADCY4, EGFL7, IL6, HSPB1, FOSB, ROBO4,
NID1, CCND2, RASIP1, AURKB, FGD5, MAFB, PRDM1, TGFBI, EFNB2, LIMS2, ANXA1, SOX9, TNS1, LEF1, FGFR1, RGS2, CA2, GATA4, SFRP2, IGF1, SERPINH1, TFPI, ZFP36, CAVIN1, RUNX1,
GSN, SEMA3G, SLCO2A1, BCL6B, BMP6, LRRC32, EBF1, BTG2, LAMA4, CYYR1, MYC, ECSCR, ALPL, MLF2, LDB2, POLR2D, COL5A1, PPARG, ZBTB16, TBX2, PDK4, SFRP1, SHE, COL18A1, FBLN5,
EGR2, SMAD6, SOCS3, APOLD1, NR4A1, IER3, SULF1, NID2, CNRIP1, LPL, OLFML3, ANXA3, PODXL, OSER1, SLC40A1, LAMC1, DPYSL2, DCN, KLF6, RGCC, FBN1, FOXF2, WNT5A, LOX, MEF2C,
TMEM100, CEBPB, LOXL2, SERPINE1, MMP2, RHOB, NPRL3, EPHA2, PITX2, TGFBR2, ICAM1, PDGFRB, ITIH5, ALDH1A2, CLDN11, KANK3, ITM2C, FOXA1, NANOS3, CLU, GADD45B, LGALS1, KRT18, ARID4A, POSTN,
NOTCH1, CD36, PCDH17, PREX2, SERPING1, LIMCH1, EBF3, EOMES, FLT4, SLC2A1, JUNB, ATP1A2, ARHGEF15, COLEC12, HTRA1, TNC, NELL2, PTGS2, NES, DLL4, PDE2A, VEGFA, PDPN, PDGFB, BMPER,
LUM, PRRX1, FST, EPHA4, TGFB2, ADGRA2, IGFBP6, NHERF2, FOXF1, DYSF, CFH, IGFBP4, IRX3, CDH2, ARAP3, PLTP, FLRT3, SEMA6A, FSTL1, CDH11, COL15A1, SLC38A1, JAG1, SOX2

Transcription factor: SOX17 (SRY-box transcription factor 17)
